Organism: Homo sapiens
Source: Gene Ontology annotations
Aspect: biological process
Evidence codes: IDA direct assay; IEA electronic annotation; ISS sequence or structural similarity; NAS non-traceable author statement

Genes annotated directly (9):
- ELL (elongation factor for RNA polymerase II): involved in, NAS PMID:23932780
- ELL2 (elongation factor for RNA polymerase II 2): involved in, NAS PMID:23932780
- ELL3 (elongation factor for RNA polymerase II 3): involved in, NAS PMID:23932780
- ICE1 (interactor of little elongation complex ELL subunit 1): involved in, NAS PMID:23932780
- ICE2 (interactor of little elongation complex ELL subunit 2): involved in, NAS PMID:23932780
- LARP7 (La ribonucleoprotein 7, transcriptional regulator): involved in, IDA PMID:28254838
- MEPCE (methylphosphate capping enzyme): involved in, IDA PMID:28254838
- MYOD1 (myogenic differentiation 1): involved in, ISS; IEA
- ZC3H8 (zinc finger CCCH-type containing 8): involved in, NAS PMID:23932780

Complexes and other annotated entities (3):
- Little elongation complex, ELL variant: involved in, NAS PMID:23932780
- Little elongation complex, ELL2 variant: involved in, NAS PMID:23932780
- Little elongation complex, ELL3 variant: involved in, NAS PMID:23932780

GO term: positive regulation of snRNA transcription by RNA polymerase II
Any process that activates or increases the frequency, rate or extent of snRNA transcription mediated by RNA polymerase II.
Identifier: GO:1905382
Synonyms: positive regulation of snRNA transcription from Pol II promoter; positive regulation of snRNA transcription from RNA polymerase II promoter; up regulation of snRNA transcription from Pol II promoter; up regulation of snRNA transcription from RNA polymerase II promoter; up-regulation of snRNA transcription from Pol II promoter; up-regulation of snRNA transcription from RNA polymerase II promoter
Parent terms: is a positive regulation of transcription by RNA polymerase II; is a regulation of snRNA transcription by RNA polymerase II
Regulates: positively regulates snRNA transcription by RNA polymerase II
